GO term: TBP-class protein binding
Species: Aspergillus nidulans FGSC A4
Database: Gene Ontology annotations
Description: Binding to a member of the class of TATA-binding proteins (TBP), including any of the TBP-related factors (TRFs).
Identifier: GO:0017025
Parent terms: is a general transcription initiation factor binding
Aspect: molecular function
Evidence codes: IBA biological aspect of ancestor; IEA electronic annotation

Genes annotated directly (6):
- ANIA_03116 (transcription factor TFIIIB subunit BRF1): enables, IEA
- ANIA_03907 (histone acetyltransferase): enables, IBA; IEA
- ANIA_04187 (DNA-binding ATPase): enables, IEA
- ANIA_04928 (transcription factor TFIIB): enables, IBA; IEA
- nctB (negative cofactor 2 transcription regulator complex subunit NCB2): enables, IBA | contributes to, IEA
- toa2: enables, IBA | contributes to, IEA
